Dyspepsia and other specified disorders of function of stomach
Homo sapiens, Enrichr library PheWeb 2019

Set type: genes mapped to variants associated with a trait
Resource: http://pheweb.sph.umich.edu/

Genes (21):
DLGAP2, PSD2, ARAP2, KDM8, NTN1, AIG1, TIAM2, SEL1L2, NRG2, MYLIP, NR5A2, PAQR8, FAM81B, HSPB8, CRYL1, IRX1, RASSF8, KHDRBS3, MACROD2, C18orf63, RHOJ
